Organism: Homo sapiens
Source: ChEA3 tissue library, circulatory
Content: genes co-expressed with the factor in samples of this tissue

Co-expressed genes (300):
MRGPRF, AVPI1, ADAM33, GSTM5, BDKRB2, PNMA8B, F10, PRRX2, LAYN, SCML2P1, TCF21, PGM5P4, CYGB, HR, KCNG2, RSPO1, ELANE, OSR2, SEMA3B, RIPOR3, QSOX1, CDX1, ALPL, MASP1, PCOLCE,
SMIM43, WNT5A, SERPINF1, PAMR1, RP11-114M1.3, HBE1, C10orf105, SMPDL3A, IQSEC3, RNF112, ADH1A, ADAMTS8, OR7E47P, HBBP1, NKX6-1, SLITRK6, MXRA8, TMEM190, SST, PTGER1, GCK, VASN, CLDN23, CH17-13I23.2, SGCZ,
WIPI1, AC104389.2, FTLP16, DENND2A, CALY, CD248, ACOX2, RARG, MTCYBP16, RP11-2G1.2, RP11-399D15.1, FBLN1, RAB3IL1, ASS1P6, PODN, PUDPP1, AMBP, MAB21L1, HS6ST1, TRBV7-9, TMEM119, PLPP3, ADH5, VSIR, PRCD,
LCE2C, JDP2, PCDH18, RP5-1024G6.9, DCN, IGFBP4, ECM1, FAIM2, LURAP1L, SNX21, LRRN4CL, PF4V1, SPON2, GNG5P1, SLC1A5, CCBE1, RNH1, SOCS1, B3GNT9, GGT7, THY1, COL6A2, LCE2B, SOWAHD, COL6A1,
SLC13A2, C14orf132, DEFB108E, TSKS, TNNC2, RP11-467I20.5, CCDC89, CLEC11A, TRBV5-8, GSTM4, NAALADL1, MMP27, RAP2CP1, JAKMIP3, GS1-259H13.13, ACOT12, COL1A1, PC, ANGPTL2, GUCA1A, CDK15, MID1IP1, CTSK, FIBIN, MEIS3,
PTGES, TBX2, SPTBN4, MFAP4, ROR2, SFRP1, RASL11A, SLC1A7, TWIST1, COPZ2, SNAP25, PRKG2, PODNL1, RP11-144C9.1, CBR1, PGA5, GLIS1, TRPA1, ELOVL3, FZD7, SVEP1, GLI1, ASS1, IGFBP5, RP11-301M17.1,
KNDC1, SLC2A10, CCDC177, RP11-404P21.8, METRNL, SLC38A4, IRS1, SLC13A3, PLEKHO2, ALDH9A1, SNAI2, PXK, PDGFRB, MACROH2A2, PDLIM2, GPC1, SH2D4A, PSG5, KRT16P4, GYPC, PCDHGC3, VWA5A, TSPAN4, ATP6V1B1, RECK,
MMP23B, EFS, HS3ST3A1, RP11-404P21.9, ATP6V0CP3, PHGDH, RP11-168A11.4, NBL1, EMILIN1, FAM20C, AKAP8P1, MEIS3P1, EPHB3, HSD3B7, LCNL1, LARP6, TWSG1, LTBP4, PLIN3, ANKRD35, GPR78, FZD1, HGF, OLFML3, AOX1,
NBPF3, LRP3, TBX15, ADAMTS1, NUMBL, MMP23A, GJC2, PRRT1, MFF, PCDHGA12, BDKRB1, MOXD1, FZD2, ADAMTS14, ARHGEF25, KANK2, CRABP2, COL1A2, OR13E1P, PRSS12, ITGBL1, LINC02881, CARS2, CLMP, RP11-152F13.10,
ESPNL, DNM1, CPA6, PNMA3, GREM1, SELENBP1, TM6SF2, TTC7A, SH3KBP1, SIX1, ACO1, EFEMP2, ZCCHC24, RAB7B, SMIM10L2B, LGALS3BP, TPBG, ADCY3, C3orf18, FGFR4, FMN2, CREB3L1, GLT8D2, SMIM10, PPIEL,
TNFRSF19, ARHGAP20, SLC6A9, ENPP2, IL36R, TBC1D2B, CH17-472G23.1, LPAR1, IGFBP6, PIANP, ITM2C, SPATA20P1, KIRREL3, CDK20, RCN3, SBSN, RP11-118B18.3, OR1H1P, PID1, FBLN2, DYNLL2, BMERB1, SIL1, CIMAP1C, AC026369.1,
LMO4, A4GNT, HBD, LRP1, COL6A3, ANKRD13A, TREML3P, SALL1, CAPN5, TPST1, ISLR, NAB2, PDGFRA, SERPINH1, FAH, SLC66A3, TBL2, AHRR, ICAM5, RP11-736N17.9, NKX2-6, GRIA3, PGRMC2, PTK7, MSRB2

Transcription factor: TWIST2 (twist family bHLH transcription factor 2)
